Organism: Homo sapiens
Source: Probes & Drugs

Targets (17):
- TNK2 (tyrosine kinase non receptor 2): inhibitor; biochemical pActivity 6.19
- PIP4K2C (phosphatidylinositol-5-phosphate 4-kinase type 2 gamma): inhibitor; biochemical pActivity 6.08
- TNK1 (tyrosine kinase non receptor 1): inhibitor; biochemical pActivity 5.96
- MAPKAPK2 (MAPK activated protein kinase 2): inhibitor; biochemical pActivity 6.18
- MAPK9 (mitogen-activated protein kinase 9): inhibitor; biochemical pActivity 5.91
- NLK (nemo like kinase): inhibitor; biochemical pActivity 7.75
- PTK2B (protein tyrosine kinase 2 beta): inhibitor; biochemical pActivity 5.92
- ERCC2 (ERCC excision repair 2, TFIIH core complex helicase subunit): inhibitor; biochemical pActivity 5.91
- MAPK10 (mitogen-activated protein kinase 10): inhibitor; biochemical pActivity 6.03
- STK4 (serine/threonine kinase 4): inhibitor; biochemical pActivity 5.81
- STK3 (serine/threonine kinase 3): inhibitor; biochemical pActivity 5.67
- GAK (cyclin G associated kinase): inhibitor; biochemical pActivity 5.86
- FER (FER tyrosine kinase): inhibitor; biochemical pActivity 6.0
- SIK2 (salt inducible kinase 2): inhibitor; biochemical pActivity 5.81
- MAPK14 (mitogen-activated protein kinase 14): inhibitor; biochemical pActivity 6.1
- CDK7 (cyclin dependent kinase 7): inhibitor; biochemical pActivity 5.87
- PAK4 (p21 (RAC1) activated kinase 4): inhibitor; biochemical pActivity 5.91

Compound: RO3304774-001
